# IGFBP4

Organism: Homo sapiens
Source: miEAA, NPInter mature

microRNAs (56):
hsa-miR-1178-3p hsa-miR-122-3p hsa-miR-1224-3p hsa-miR-1260a hsa-miR-1260b hsa-miR-1265 hsa-miR-1299 hsa-miR-1321 hsa-miR-135b-3p hsa-miR-149-3p hsa-miR-150-3p hsa-miR-181a-3p hsa-miR-181b-5p hsa-miR-181c-3p hsa-miR-181d-5p hsa-miR-187-3p hsa-miR-188-3p hsa-miR-18a-3p hsa-miR-1910-5p hsa-miR-1915-3p hsa-miR-21-3p hsa-miR-2114-3p hsa-miR-2116-3p hsa-miR-218-1-3p hsa-miR-24-2-5p
hsa-miR-3121-3p hsa-miR-3125 hsa-miR-3150a-3p hsa-miR-3155a hsa-miR-3162-5p hsa-miR-3202 hsa-miR-326 hsa-miR-329-3p hsa-miR-330-3p hsa-miR-337-3p hsa-miR-33a-3p hsa-miR-362-3p hsa-miR-4261 hsa-miR-4264 hsa-miR-4271 hsa-miR-4311 hsa-miR-455-3p hsa-miR-484 hsa-miR-491-3p hsa-miR-545-3p hsa-miR-574-3p hsa-miR-582-3p hsa-miR-612 hsa-miR-635 hsa-miR-645
hsa-miR-650 hsa-miR-708-3p hsa-miR-760 hsa-miR-767-3p hsa-miR-875-3p hsa-miR-922
